Organism: Xenopus tropicalis
Source: Alliance of Genome Resources disease annotations
Evidence codes: IEA electronic annotation

Associated genes (1):
- cox16 (cytochrome c oxidase assembly factor COX16): implicated via orthology, IEA based on COX16 (Hsa)

Disease: mitochondrial complex IV deficiency nuclear type 22
A COX deficiency, benign infantile mitochondrial myopathy that has material basis in homozygous mutation in the COX16 gene on chromosome 14q24.2.
Identifier: DOID:0070507
Synonyms: MC4DN22
Parent terms: is a autosomal recessive disease; is a COX deficiency, benign infantile mitochondrial myopathy
